# S-adenosylmethionine metabolic process

Organism: Canis lupus familiaris
Source: Gene Ontology annotations
Aspect: biological process
Evidence codes: IEA electronic annotation

The chemical reactions and pathways involving S-adenosylmethionine, S-(5'-adenosyl)-L-methionine, an important intermediate in one-carbon metabolism.

Genes annotated directly: involved in, IEA (24):
A0A8I3PGD2 A0A8I3PNT1 BHMT2 CAMKMT COQ5 DOT1L GAMT GNMT GPR153 HNMT LOC489397 METTL1 METTL14 NNMT PNMT RNMT SETD7 SETDB1 SMYD3 SUV39H1 SUV39H2 TRMT10A TRMT10B TRMT10C

Further genes annotated to more specific terms (11):
- ADI1 (acireductone dioxygenase 1)
- MAT2A (methionine adenosyltransferase 2A)
- MAT2B (methionine adenosyltransferase 2B)
- ENOPH1 (enolase-phosphatase 1)
- MAT1A (methionine adenosyltransferase 1A)
- APIP (APAF1 interacting protein)
- AHCYL2 (adenosylhomocysteinase like 2)
- AHCY (adenosylhomocysteinase)
- AHCYL1 (adenosylhomocysteinase like 1)
- MRI1 (methylthioribose-1-phosphate isomerase 1)
- A0A8I3NL75

Identifier: GO:0046500
Synonyms: S-adenosyl methionine metabolic process; S-adenosyl methionine metabolism; S-adenosylmethionine metabolism; SAM metabolic process
Parent terms: is a sulfur compound metabolic process
Child terms with annotated genes: S-adenosylmethionine biosynthetic process (3); L-methionine cycle (8)
